Organism: Homo sapiens
Source: Harmonizome dataset HMDB Metabolites of Enzymes
Set type: metabolite
Association: protein-metabolite associations by manual literature curation
Measurement: association by literature curation

Genes (42):
- PLD1 (phospholipase D1)
- ATP8B1 (ATPase phospholipid transporting 8B1)
- PEBP1 (phosphatidylethanolamine binding protein 1)
- PEBP4 (phosphatidylethanolamine binding protein 4)
- ATP10B (ATPase phospholipid transporting 10B (putative))
- PLSCR2 (phospholipid scramblase 2)
- ATP8B4 (ATPase phospholipid transporting 8B4 (putative))
- PLA2G2D (phospholipase A2 group IID)
- PISD (phosphatidylserine decarboxylase)
- ATP10D (ATPase phospholipid transporting 10D (putative))
- PLA2G2E (phospholipase A2 group IIE)
- PLSCR3 (phospholipid scramblase 3)
- PLSCR4 (phospholipid scramblase 4)
- ATP9A (ATPase phospholipid transporting 9A)
- PLA2G6 (phospholipase A2 group VI)
- ATP11B (ATPase phospholipid transporting 11B (putative))
- PEMT (phosphatidylethanolamine N-methyltransferase)
- PLD4 (phospholipase D family member 4)
- ATP8A2 (ATPase phospholipid transporting 8A2)
- SELENOI (selenoprotein I)
- ATP8B3 (ATPase phospholipid transporting 8B3)
- PLSCR5 (phospholipid scramblase family member 5)
- PLD3 (phospholipase D family member 3)
- PLA2G4A (phospholipase A2 group IVA)
- ABHD4 (abhydrolase domain containing 4, N-acyl phospholipase B)
- ATP8B2 (ATPase phospholipid transporting 8B2)
- CEPT1 (choline/ethanolamine phosphotransferase 1)
- ATP11A (ATPase phospholipid transporting 11A)
- PLA2G5 (phospholipase A2 group V)
- ATP11C (ATPase phospholipid transporting 11C (ATP11C blood group))
- PLTP (phospholipid transfer protein)
- ATP8A1 (ATPase phospholipid transporting 8A1)
- PLSCR1 (phospholipid scramblase 1)
- PLD2 (phospholipase D2)
- NAPEPLD (N-acyl phosphatidylethanolamine phospholipase D)
- PLA2G12B (phospholipase A2 group XIIB)
- PLA2G3 (phospholipase A2 group III)
- PLA2G1B (phospholipase A2 group IB)
- ATP10A (ATPase phospholipid transporting 10A (putative))
- PLA2G10 (phospholipase A2 group X)
- PLA2G4B (phospholipase A2 group IVB)
- PLA2G2F (phospholipase A2 group IIF)

Set: PE(16:0/P-16:0)
Link: http://www.hmdb.ca/metabolites/HMDB08949
